Age started smoking in current smokers 3436 raw
Homo sapiens, Enrichr library UK Biobank GWAS v1

Set type: genes mapped to variants associated with a trait
Resource: https://www.ukbiobank.ac.uk/tag/gwas/

Genes (41):
- ACO1 (aconitase 1)
- ANKRD30B (ankyrin repeat domain 30B)
- APCDD1 (APC down-regulated 1)
- ATG5 (autophagy related 5)
- ATRNL1 (attractin like 1)
- BRINP3 (BMP/retinoic acid inducible neural specific 3)
- C6 (complement C6)
- CDH13 (cadherin 13)
- CEP85L (centrosomal protein 85L)
- CFAP410 (cilia and flagella associated protein 410)
- COL19A1 (collagen type XIX alpha 1 chain)
- DHX34 (DExH-box helicase 34)
- DPP9 (dipeptidyl peptidase 9)
- EYS (EGF-like photoreceptor maintenance factor)
- GRM4 (glutamate metabotropic receptor 4)
- HNMT (histamine N-methyltransferase)
- LAMA2 (laminin subunit alpha 2)
- MAB21L1 (mab-21 like 1)
- MAP10 (microtubule associated protein 10)
- MAP3K8 (mitogen-activated protein kinase kinase kinase 8)
- MIB1 (MIB E3 ubiquitin protein ligase 1)
- NPEPL1 (aminopeptidase like 1)
- P2RY11 (purinergic receptor P2Y11)
- PCLO (piccolo presynaptic cytomatrix protein)
- PRDM5 (PR/SET domain 5)
- PREX1 (phosphatidylinositol-3,4,5-trisphosphate dependent Rac exchange factor 1)
- PTPRG (protein tyrosine phosphatase receptor type G)
- ROBO1 (roundabout guidance receptor 1)
- ROCK1 (Rho associated coiled-coil containing protein kinase 1)
- RRM1 (ribonucleotide reductase catalytic subunit M1)
- SCAF8 (SR-related CTD associated factor 8)
- SIK3 (SIK family kinase 3)
- SLC41A3 (solute carrier family 41 member 3)
- SLC4A3 (solute carrier family 4 member 3)
- SRR (serine racemase)
- ST8SIA5 (ST8 alpha-N-acetyl-neuraminide alpha-2,8-sialyltransferase 5)
- TNFAIP6 (TNF alpha induced protein 6)
- TRIQK (triple QxxK/R motif containing)
- UBASH3A (ubiquitin associated and SH3 domain containing A)
- ULBP2 (UL16 binding protein 2)
- ZIM2 (zinc finger imprinted 2)
